# HP_ANISOMETROPIA

Organism: Homo sapiens
Source: MSigDB 2026.2.Hs, Human Phenotype Ontology

Anisometropia. Inequality of refractive power of the two eyes. [https://orcid.org/0000-0002-0736-9199]

Members (13):
AP1G1, CLCN3, CYP1B1, DOT1L, FGFR2, KRAS, LTBP2, MYOC, NOTCH3, POGZ, RERE, SLC35A2, TEK

Exact source: HP:0012803
